microRNA set: gap junction assembly (GO:0016264)
Species: Homo sapiens
Database: miEAA, GO Annotations indirect mature

microRNAs (241):
hsa-miR-6512-3p, hsa-miR-532-5p, hsa-miR-612, hsa-miR-335-5p, hsa-miR-5704, hsa-miR-548f-3p, hsa-miR-942-5p, hsa-miR-1972, hsa-miR-629-3p, hsa-miR-6832-5p, hsa-miR-3652, hsa-miR-7-5p, hsa-miR-421, hsa-miR-7159-5p, hsa-miR-4722-5p, hsa-miR-130a-3p, hsa-miR-7153-3p, hsa-miR-450a-1-3p, hsa-miR-4763-3p, hsa-miR-6499-3p, hsa-miR-5571-5p, hsa-miR-3609, hsa-miR-6862-3p, hsa-miR-548aj-3p, hsa-miR-138-2-3p,
hsa-miR-6727-3p, hsa-miR-455-3p, hsa-miR-3122, hsa-miR-2681-5p, hsa-miR-658, hsa-miR-636, hsa-miR-6747-3p, hsa-miR-6764-5p, hsa-miR-548j-3p, hsa-miR-4287, hsa-miR-4747-5p, hsa-miR-23b-5p, hsa-miR-4768-3p, hsa-miR-605-5p, hsa-miR-887-5p, hsa-miR-4638-5p, hsa-miR-4283, hsa-miR-377-5p, hsa-miR-6894-3p, hsa-miR-6742-3p, hsa-miR-3913-5p, hsa-miR-6891-5p, hsa-miR-7113-3p, hsa-miR-4633-5p, hsa-miR-873-5p,
hsa-miR-6860, hsa-miR-6509-3p, hsa-miR-1236-3p, hsa-miR-1307-3p, hsa-miR-4266, hsa-miR-373-5p, hsa-miR-595, hsa-miR-4427, hsa-miR-3182, hsa-miR-3065-3p, hsa-miR-381-3p, hsa-miR-548a-3p, hsa-miR-5196-5p, hsa-miR-4293, hsa-miR-520d-5p, hsa-miR-1286, hsa-miR-222-3p, hsa-miR-6741-3p, hsa-miR-6867-3p, hsa-miR-372-5p, hsa-miR-6783-3p, hsa-miR-3692-3p, hsa-miR-4690-5p, hsa-miR-580-5p, hsa-miR-498-5p,
hsa-miR-6811-5p, hsa-miR-3184-5p, hsa-miR-5697, hsa-miR-6514-3p, hsa-miR-3187-5p, hsa-miR-193b-3p, hsa-miR-423-5p, hsa-miR-6833-3p, hsa-miR-6842-3p, hsa-miR-206, hsa-miR-5187-3p, hsa-miR-5708, hsa-miR-510-3p, hsa-miR-6888-5p, hsa-miR-6813-5p, hsa-miR-4713-5p, hsa-miR-6829-3p, hsa-miR-6720-5p, hsa-miR-3065-5p, hsa-miR-4686, hsa-miR-3173-3p, hsa-miR-6758-5p, hsa-miR-6736-5p, hsa-miR-6511b-5p, hsa-miR-4279,
hsa-miR-6746-5p, hsa-miR-103a-2-5p, hsa-miR-552-3p, hsa-miR-660-3p, hsa-miR-5787, hsa-miR-1245b-5p, hsa-miR-1915-3p, hsa-miR-383-3p, hsa-miR-342-3p, hsa-miR-1262, hsa-miR-630, hsa-miR-6837-5p, hsa-miR-4722-3p, hsa-miR-1295a, hsa-miR-548am-3p, hsa-miR-513c-5p, hsa-miR-6840-3p, hsa-miR-371a-5p, hsa-miR-218-5p, hsa-miR-7977, hsa-miR-5582-3p, hsa-miR-1207-5p, hsa-miR-6513-5p, hsa-miR-5001-3p, hsa-miR-548aq-3p,
hsa-miR-3613-3p, hsa-miR-4474-3p, hsa-miR-502-5p, hsa-miR-23a-5p, hsa-miR-6777-3p, hsa-miR-6784-3p, hsa-miR-514b-5p, hsa-miR-512-3p, hsa-miR-4685-3p, hsa-miR-548x-3p, hsa-miR-6817-3p, hsa-miR-6776-5p, hsa-miR-6721-5p, hsa-miR-877-3p, hsa-miR-7843-5p, hsa-miR-548ar-3p, hsa-miR-1343-3p, hsa-miR-548ah-3p, hsa-miR-1285-3p, hsa-miR-4430, hsa-miR-6852-5p, hsa-miR-5089-5p, hsa-miR-766-3p, hsa-miR-6814-5p, hsa-miR-26b-3p,
hsa-miR-508-5p, hsa-miR-4779, hsa-miR-4695-5p, hsa-miR-193b-5p, hsa-miR-1306-5p, hsa-miR-3133, hsa-miR-3142, hsa-miR-6506-5p, hsa-miR-6732-5p, hsa-miR-4796-3p, hsa-miR-4772-3p, hsa-miR-4668-5p, hsa-miR-939-3p, hsa-miR-24-3p, hsa-miR-616-5p, hsa-miR-4738-3p, hsa-miR-648, hsa-miR-5009-3p, hsa-miR-4469, hsa-miR-548ah-5p, hsa-miR-411-5p, hsa-miR-4537, hsa-miR-671-3p, hsa-miR-181a-2-3p, hsa-miR-4701-3p,
hsa-miR-4505, hsa-miR-6873-3p, hsa-miR-23a-3p, hsa-miR-25-5p, hsa-miR-5589-5p, hsa-miR-654-3p, hsa-miR-6086, hsa-miR-34b-3p, hsa-miR-4632-3p, hsa-miR-1976, hsa-miR-4768-5p, hsa-miR-4680-3p, hsa-miR-4762-5p, hsa-miR-4639-3p, hsa-miR-4511, hsa-miR-1298-5p, hsa-miR-665, hsa-miR-6516-5p, hsa-miR-150-5p, hsa-miR-371b-5p, hsa-miR-6778-3p, hsa-miR-4436b-3p, hsa-miR-1273c, hsa-miR-619-5p, hsa-miR-23b-3p,
hsa-miR-6836-3p, hsa-miR-382-3p, hsa-miR-1228-3p, hsa-miR-26b-5p, hsa-miR-4793-3p, hsa-miR-5189-5p, hsa-miR-7110-3p, hsa-miR-6845-3p, hsa-miR-200a-3p, hsa-miR-6811-3p, hsa-miR-6856-5p, hsa-miR-1-3p, hsa-miR-186-5p, hsa-miR-505-3p, hsa-miR-7703, hsa-miR-6890-3p, hsa-miR-562, hsa-miR-4632-5p, hsa-miR-524-5p, hsa-miR-20a-5p, hsa-miR-6802-3p, hsa-miR-4284, hsa-miR-4524b-3p, hsa-miR-548e-3p, hsa-miR-4755-3p,
hsa-miR-2355-5p, hsa-miR-6735-5p, hsa-miR-221-3p, hsa-miR-889-5p, hsa-miR-4763-5p, hsa-miR-4714-3p, hsa-miR-6791-3p, hsa-miR-651-5p, hsa-miR-4436b-5p, hsa-miR-6760-5p, hsa-miR-4685-5p, hsa-miR-214-5p, hsa-miR-6085, hsa-miR-548ae-3p, hsa-miR-548az-3p, hsa-miR-6879-5p
